classic citrullinemia
Mus musculus, Alliance of Genome Resources disease annotations

A citrullinemia that has material basis in homozygous or compound heterozygous mutation in the ASS1 gene, which encodes argininosuccinate synthetase, on chromosome 9q34.

Identifier: DOID:0070340
Synonyms: argininosuccinate synthase deficiency disease; argininosuccinate synthetase deficiencies; Argininosuccinate Synthetase Deficiency; ASS1-RELATED DISORDER; ASS deficiencies; ASS Deficiency
Parent terms: is a citrullinemia
Evidence codes: IEA electronic annotation

Associated genes (1):
- Ass1 (argininosuccinate synthetase 1): implicated via orthology, IEA based on ASS1 (Hsa)
